Organism: Homo sapiens
Source: Gene Ontology annotations
Aspect: molecular function
Evidence codes: IBA biological aspect of ancestor; IC inferred by curator; IDA direct assay; IEA electronic annotation; IPI physical interaction; ISS sequence or structural similarity; TAS traceable author statement

Genes annotated directly (57):
- STARD3 (StAR related lipid transfer domain containing 3): enables, IDA PMID:12011453; IDA PMID:15718238; IEA; IBA
- PROM2 (prominin 2): enables, ISS PMID:12514187
- GRAMD1A (GRAM domain containing 1A): enables, ISS; IBA; IEA
- ABCG1 (ATP binding cassette subfamily G member 1): enables, IC PMID:15994327
- NPC2: enables, IDA PMID:17018531; IDA PMID:27238017; IBA; IEA
- ANXA6 (annexin A6): enables, IDA PMID:23360953
- GRAMD1B (GRAM domain containing 1B): enables, ISS; IBA
- SULT2B1 (sulfotransferase family 2B member 1): enables, IDA PMID:12923182
- APOA1 (apolipoprotein A1): enables, IDA PMID:15464323
- GPR155 (G protein-coupled receptor 155): enables, IDA PMID:36007018
- OSBP2 (oxysterol binding protein 2): enables, IDA (has input 25-hydroxycholesterol) PMID:17428193; IBA
- CETP (cholesteryl ester transfer protein): enables, IDA PMID:2833496; IBA
- SOAT1 (sterol O-acyltransferase 1): enables, IDA PMID:16647063; IDA PMID:32433613; IDA PMID:32433614; IBA
- TSPO2 (translocator protein 2): enables, ISS; IEA
- SOAT2 (sterol O-acyltransferase 2): enables, IDA PMID:16647063; IBA
- SMO (smoothened, frizzled class receptor): enables, IDA PMID:27437577; IDA PMID:31168089; IDA PMID:32929279; IEA
- TSPO (translocator protein): enables, TAS PMID:16822554
- OSBPL10 (oxysterol binding protein like 10): enables, IDA (has input 25-hydroxycholesterol) PMID:17428193; IBA
- ERLIN1 (ER lipid raft associated 1): enables, IDA PMID:24217618; IBA
- OSBPL8 (oxysterol binding protein like 8): enables, IDA (has input 25-hydroxycholesterol) PMID:17428193; IBA; IEA
- OSBPL5 (oxysterol binding protein like 5): enables, IDA (has input 25-hydroxycholesterol) PMID:17428193; IBA; IEA
- OSBPL1A (oxysterol binding protein like 1A): enables, IDA (has input 25-hydroxycholesterol) PMID:17428193; IBA; IEA
- CAV1 (caveolin 1): enables, TAS PMID:11294831
- VDAC2 (voltage dependent anion channel 2): enables, IDA PMID:31015432
- PMP2 (peripheral myelin protein 2): enables, IDA PMID:20421974
- FABP1 (fatty acid binding protein 1): enables, IEA
- NINJ2 (ninjurin 2): enables, IDA PMID:39667936
- STARD3NL (STARD3 N-terminal like): enables, IDA PMID:15718238; IBA
- TMEM97 (transmembrane protein 97): enables, ISS
- OSBPL3 (oxysterol binding protein like 3): enables, IDA (has input 25-hydroxycholesterol) PMID:17428193; IBA
- NR1H3 (nuclear receptor subfamily 1 group H member 3): enables, TAS PMID:11090131
- STING1 (stimulator of interferon response cGAMP interactor 1): enables, IDA PMID:41639452
- STARD5 (StAR related lipid transfer domain containing 5): enables, IDA PMID:18403318; IBA
- MINAR2 (membrane integral NOTCH2 associated receptor 2): enables, IDA PMID:36317962
- CD81 (CD81 molecule): enables, IDA PMID:27881302
- APOC3 (apolipoprotein C3): enables, IC PMID:11162594
- NPC1: enables, IBA
- SIDT1 (SID1 transmembrane family member 1): enables, IDA PMID:28785058
- APOF (apolipoprotein F): enables, TAS PMID:6816269
- ABCA1 (ATP binding cassette subfamily A member 1): enables, IC PMID:12084722
- SCP2 (sterol carrier protein 2): enables, IDA PMID:18465878
- VDAC1 (voltage dependent anion channel 1): enables, IDA PMID:31015432
- GRAMD1C (GRAM domain containing 1C): enables, ISS; IBA; IEA
- APOD (apolipoprotein D): enables, IDA PMID:9278274; IBA
- STARD4 (StAR related lipid transfer domain containing 4): enables, IDA PMID:18403318; IEA; IBA
- SLC38A9 (solute carrier family 38 member 9): enables, IDA PMID:28336668
- OSBPL6 (oxysterol binding protein like 6): enables, IBA
- OSBPL7 (oxysterol binding protein like 7): enables, IDA (has input 25-hydroxycholesterol) PMID:17428193; IBA
- NPC1L1: enables, IDA PMID:21602275; IDA PMID:34407950; IBA
- SYP (synaptophysin): enables, IDA PMID:10620806
- STAR (steroidogenic acute regulatory protein): enables, IDA PMID:18403318; IEA; IBA
- PTCH1 (patched 1): enables, IDA PMID:21931618
- NFE2L1 (NFE2 like bZIP transcription factor 1): enables, IEA; ISS PMID:29149604
- SCARB2 (scavenger receptor class B member 2): enables, IEA; ISS PMID:29199275
- APOA2 (apolipoprotein A2): enables, IDA PMID:218942
- PIKFYVE (phosphoinositide kinase, FYVE-type zinc finger containing): enables, ISS
- OSBPL2 (oxysterol binding protein like 2): enables, IDA (has input 25-hydroxycholesterol) PMID:17428193; IBA; IEA

Complexes and other annotated entities (1):
- ERLIN1 (ER lipid raft associated 1): enables, IDA PMID:24217618; IBA

GO term: cholesterol binding
Binding to cholesterol (cholest-5-en-3-beta-ol); the principal sterol of vertebrates and the precursor of many steroids, including bile acids and steroid hormones.
Identifier: GO:0015485
Parent terms: is a sterol binding; is a alcohol binding
